Organism: Canis lupus familiaris
Source: Gene Ontology annotations
Aspect: biological process
Evidence codes: IBA biological aspect of ancestor; IEA electronic annotation

Genes annotated directly (1):
- AGRN (agrin): involved in, IEA; IBA

Genes annotated directly: involved in, IEA (13):
DLG2, ITGB7, ITGA4, DLG1, DLG4, LRRC1, TAX1BP3, SCRIB, PIGR, ITGAL, ERBIN, LOC483087, SYNJ2BP

Genes annotated directly: involved in, IBA; IEA (4):
- LRRC7 (leucine rich repeat containing 7)
- PICK1 (protein interacting with PRKCA 1)
- DLG3 (discs large MAGUK scaffold protein 3)
- MAGI2 (membrane associated guanylate kinase, WW and PDZ domain containing 2)

Further genes annotated to more specific terms (7):
- LHFPL4 (LHFPL tetraspan subfamily member 4)
- RAPSN
- MUSK
- GPHN (gephyrin)
- NLGN1 (neuroligin 1)
- LRP4
- SHANK3 (SH3 and multiple ankyrin repeat domains 3)

GO term: receptor clustering
The receptor metabolic process that results in grouping of a set of receptors at a cellular location, often to amplify the sensitivity of a signaling response.
Identifier: GO:0043113
Parent terms: is a protein localization to membrane
Child terms with annotated genes: skeletal muscle acetylcholine-gated channel clustering (3); neurotransmitter-gated ion channel clustering (5); neurexin clustering involved in presynaptic membrane assembly (1)
